Myoepithelioma
Homo sapiens, DisGeNET, all sources

UMLS: C0027070
Class: Neoplastic Process

Score 0.1 to 0.3 (1):
- EWSR1 (EWS RNA binding protein 1)

Score below 0.1, mostly text-mined (35):
- PLAG1 (PLAG1 zinc finger)
- PBX3 (PBX homeobox 3)
- FUS (FUS DNA/RNA binding protein)
- GFAP (glial fibrillary acidic protein)
- POU5F1 (POU class 5 homeobox 1)
- HMGA2 (high mobility group AT-hook 2)
- ATF1 (activating transcription factor 1)
- E2F1 (E2F transcription factor 1)
- ETFA (electron transfer flavoprotein subunit alpha)
- FOXO3 (forkhead box O3)
- HTC2 (hypertrichosis 2 (generalized, congenital))
- IL6 (interleukin 6)
- INSM1 (INSM transcriptional repressor 1)
- MDM2 (MDM2 proto-oncogene)
- MMP8 (matrix metallopeptidase 8)
- MMP9 (matrix metallopeptidase 9)
- MUC1 (mucin 1, cell surface associated)
- MYC (MYC proto-oncogene, bHLH transcription factor)
- PBX1 (PBX homeobox 1)
- RPE65 (retinoid isomerohydrolase RPE65)
- S100A1 (S100 calcium binding protein A1)
- S100B (S100 calcium binding protein B)
- SDC1 (syndecan 1)
- SMARCB1 (SWI/SNF related BAF chromatin remodeling complex subunit B1)
- SRF (serum response factor)
- SS18 (SS18 subunit of BAF chromatin remodeling complex)
- SYT1 (synaptotagmin 1)
- TBX1 (T-box transcription factor 1)
- TLE1 (TLE family member 1, transcriptional corepressor)
- UVRAG (UV radiation resistance associated)
- OGT (O-linked N-acetylglucosamine (GlcNAc) transferase)
- TP63 (tumor protein p63)
- CKAP4 (cytoskeleton associated protein 4)
- VGLL1 (vestigial like family member 1)
- KLF17 (KLF transcription factor 17)
